Organism: Homo sapiens
Source: MSigDB 2026.2.Hs, GO biological process

Members (7):
DYRK3 KIF5B ZFAND1 FAF2 VCP KLC1 TRIM21

Gene list: GOBP_CYTOPLASMIC_STRESS_GRANULE_DISASSEMBLY
cytoplasmic stress granule disassembly
Exact source: GO:0035617
